Disease: pheochromocytoma/paraganglioma syndrome 3
Species: Xenopus laevis
Database: Alliance of Genome Resources disease annotations
Description: A paraganglioma characterized by the development of neuroendocrine tumors, usually in adulthood that has material_basis_in heterozygous mutation in the SDHC gene.
Identifier: DOID:0061218
Synonyms: extraadrenal pheochromocytoma and cervical paraganglioma; familial extraadrenal pheochromocytoma; familial glomus tumors 3; hereditary extraadrenal paragangliomas; Paragangliomas 3; PGL3
Parent terms: is a Hereditary Paraganglioma-Pheochromocytoma Syndromes
Evidence codes: IEA electronic annotation

Associated genes (2):
- sdhc.L (succinate dehydrogenase complex subunit C L homeolog): implicated via orthology, IEA based on SDHC (Hsa)
- sdhc.S (succinate dehydrogenase complex subunit C S homeolog): implicated via orthology, IEA based on SDHC (Hsa)
